# WAY-327131

Organism: Homo sapiens
Source: Probes & Drugs

Targets (11):
- KDM4E (lysine demethylase 4E): biochemical pActivity 4.4
- ALOX15 (arachidonate 15-lipoxygenase): biochemical pActivity 5.2
- TSHR (thyroid stimulating hormone receptor): biochemical pActivity 4.7
- LMNA (lamin A/C): biochemical pActivity 4.75
- HSD17B10 (hydroxysteroid 17-beta dehydrogenase 10): biochemical pActivity 4.45
- TDP1 (tyrosyl-DNA phosphodiesterase 1): biochemical pActivity 4.65
- AMPC: biochemical pActivity 5.75
- KMT2A (lysine methyltransferase 2A): biochemical pActivity 4.4
- MAPT (microtubule associated protein tau): biochemical pActivity 4.47
- MEN1 (menin 1): biochemical pActivity 4.4
- AGER (advanced glycosylation end-product specific receptor): biochemical pActivity 9.26
